lung squamous cell carcinoma
Mus musculus, Alliance of Genome Resources disease annotations

A non-small cell lung carcinoma that has material basis in the squamous cell.

Identifier: DOID:3907
Synonyms: epidermoid carcinoma of lung; epidermoid cell carcinoma of the lung; LUSC; SCC - Squamous cell carcinoma of lung; Squamous cell carcinoma of lung; squamous cell carcinoma of the lung
Parent terms: is a squamous cell carcinoma; is a lung non-small cell carcinoma
Evidence codes: IEA electronic annotation

Associated genes (59):
- Ddr2 (discoidin domain receptor family, member 2): marker via orthology, IEA based on DDR2 (Hsa)
- Sult1a1 (sulfotransferase family 1A, phenol-preferring, member 1): implicated via orthology, IEA based on SULT1A1 (Hsa)
- Dusp6 (dual specificity phosphatase 6): implicated via orthology, IEA based on DUSP6 (Hsa)
- Atrx (ATRX, chromatin remodeler): marker via orthology, IEA based on ATRX (Hsa)
- Cblb (Cbl proto-oncogene b): marker via orthology, IEA based on CBLB (Hsa)
- Ptk2 (PTK2 protein tyrosine kinase 2): marker via orthology, IEA based on PTK2 (Hsa)
- Ptprj (protein tyrosine phosphatase receptor type J): implicated via orthology, IEA based on PTPRJ (Hsa)
- Cycs (cytochrome c, somatic): marker via orthology, IEA based on CYCS (Hsa)
- Clptm1l (CLPTM1-like): marker via orthology, IEA based on CLPTM1L (Hsa) | implicated via orthology, IEA based on CLPTM1L (Hsa)
- Atm (ataxia telangiectasia mutated): implicated via orthology, IEA based on ATM (Hsa)
- Chrna5 (cholinergic receptor, nicotinic, alpha polypeptide 5): implicated via orthology, IEA based on CHRNA5 (Hsa) | marker via orthology, IEA based on CHRNA5 (Hsa)
- Jmjd6 (jumonji domain containing 6): marker via orthology, IEA based on JMJD6 (Hsa)
- Csf1r (colony stimulating factor 1 receptor): marker via orthology, IEA based on CSF1R (Hsa)
- Slc7a5 (solute carrier family 7 (cationic amino acid transporter, y+ system), member 5): implicated via orthology, IEA based on SLC7A5 (Hsa)
- Kmt2d (lysine (K)-specific methyltransferase 2D): implicated via orthology, IEA based on KMT2D (Hsa)
- Cyp1b1 (cytochrome P450, family 1, subfamily b, polypeptide 1): implicated via orthology, IEA based on CYP1B1 (Hsa)
- Chrnb4 (cholinergic receptor, nicotinic, beta polypeptide 4): marker via orthology, IEA based on CHRNB4 (Hsa) | implicated via orthology, IEA based on CHRNB4 (Hsa)
- Fgfr4 (fibroblast growth factor receptor 4): implicated via orthology, IEA based on FGFR4 (Hsa)
- Fgf9 (fibroblast growth factor 9): marker via orthology, IEA based on FGF9 (Hsa)
- Ptger2 (prostaglandin E receptor 2 (subtype EP2)): marker via orthology, IEA based on PTGER2 (Hsa)
- Tert (telomerase reverse transcriptase): implicated via orthology, IEA based on TERT (Hsa)
- Gpx1 (glutathione peroxidase 1): implicated via orthology, IEA based on GPX1 (Hsa)
- Mir31 (microRNA 31): marker via orthology, IEA based on MIR31 (Hsa)
- Ctnnb1 (catenin beta 1): marker via orthology, IEA based on CTNNB1 (Hsa)
- Rad52 (RAD52 homolog, DNA repair protein): implicated via orthology, IEA based on RAD52 (Hsa)
- Ccnd1 (cyclin D1): marker via orthology, IEA based on CCND1 (Hsa)
- Pole (polymerase (DNA directed), epsilon): implicated via orthology, IEA based on POLE (Hsa)
- Idh1 (isocitrate dehydrogenase 1 (NADP+), soluble): marker via orthology, IEA based on IDH1 (Hsa)
- Prex2 (phosphatidylinositol-3,4,5-trisphosphate-dependent Rac exchange factor 2): marker via orthology, IEA based on PREX2 (Hsa)
- E2f1 (E2F transcription factor 1): implicated via orthology, IEA based on E2F1 (Hsa)
- Emx2 (empty spiracles homeobox 2): marker via orthology, IEA based on EMX2 (Hsa)
- Arpc5 (actin related protein 2/3 complex, subunit 5): marker via orthology, IEA based on ARPC5 (Hsa)
- Ehf (ets homologous factor): marker via orthology, IEA based on EHF (Hsa)
- Srsf2 (serine and arginine-rich splicing factor 2): marker via orthology, IEA based on SRSF2 (Hsa)
- Src (src proto-oncogene, non-receptor tyrosine kinase): marker via orthology, IEA based on SRC (Hsa)
- Fubp1 (far upstream element (FUSE) binding protein 1): marker via orthology, IEA based on FUBP1 (Hsa)
- Bsg (basigin): marker via orthology, IEA based on BSG (Hsa)
- Xpc (xeroderma pigmentosum, complementation group C): implicated via orthology, IEA based on XPC (Hsa)
- Ptpn13 (protein tyrosine phosphatase, non-receptor type 13): marker via orthology, IEA based on PTPN13 (Hsa) | implicated via orthology, IEA based on PTPN13 (Hsa)
- Srsf1 (serine and arginine-rich splicing factor 1): marker via orthology, IEA based on SRSF1 (Hsa)
- Lamc2 (laminin, gamma 2): marker via orthology, IEA based on LAMC2 (Hsa)
- Mir193a (microRNA 193a): implicated via orthology, IEA based on MIR193A (Hsa)
- Zpbp2 (zona pellucida binding protein 2): marker via orthology, IEA based on ZPBP2 (Hsa)
- Ptch1 (patched 1): implicated via orthology, IEA based on PTCH1 (Hsa)
- Sox30 (SRY (sex determining region Y)-box 30): marker via orthology, IEA based on SOX30 (Hsa)
- Frzb (frizzled-related protein): marker via orthology, IEA based on FRZB (Hsa)
- Mir20a (microRNA 20a): marker via orthology, IEA based on MIR20A (Hsa)
- Sftpb (surfactant associated protein B): implicated via orthology, IEA based on SFTPB (Hsa)
- Mir154 (microRNA 154): marker via orthology, IEA based on MIR154 (Hsa)
- Idh2 (isocitrate dehydrogenase 2 (NADP+), mitochondrial): marker via orthology, IEA based on IDH2 (Hsa) | implicated via orthology, IEA based on IDH2 (Hsa)
- Cdk4 (cyclin dependent kinase 4): marker via orthology, IEA based on CDK4 (Hsa)
- Mir497 (microRNA 497): implicated via orthology, IEA based on MIR497 (Hsa)
- E2f3 (E2F transcription factor 3): marker via orthology, IEA based on E2F3 (Hsa)
- Mir210 (microRNA 210): marker via orthology, IEA based on MIR210 (Hsa)
- Ercc6 (excision repair cross-complementing rodent repair deficiency, complementation group 6): marker via orthology, IEA based on ERCC6 (Hsa)
- Fap (fibroblast activation protein): marker via orthology, IEA based on FAP (Hsa)
- Ccnd2 (cyclin D2): implicated via orthology, IEA based on CCND2 (Hsa)
- Trp73 (transformation related protein 73): implicated via orthology, IEA based on TP73 (Hsa)
- Mir9-3 (microRNA 9-3): implicated via orthology, IEA based on MIR9-3 (Hsa)
